ZNF277 (zinc finger protein 277)
Homo sapiens, ChIP-Atlas target genes

Method: ChIP-seq peaks within 1 kb of the transcription start site, averaged over public experiments; at most 1,000 genes are listed

Genes ranked by mean peak score (13):
MTRNR2L2, GAGE2C, GAGE2B, GAGE2A, MTRNR2L8, USP17L5, USP17L30, USP17L29, USP17L28, USP17L27, USP17L26, USP17L25, USP17L24
